# TRIO human kinase ARCHS4 coexpression

Organism: Homo sapiens
Source: Enrichr library ARCHS4 Kinases Coexp
Set type: genes whose expression correlates most with the named gene across public RNA-seq samples
Resource: http://amp.pharm.mssm.edu/archs4

Genes (299):
SMG5, AFAP1, EVC, MAST2, SEC61A1, AP2B1, DDB1, CUL7, EXT1, KMT2D, MEGF8, MGAT5, CDC50A, COL6A1, AKT1, CHD8, SCRIB, TIMP2, DDR2, CTIF, EPB41L2, TCF20, SMG1, KANK2, DAB2IP,
SND1, SUPT6H, SIN3B, CENPB, ITGA3, TBC1D9B, TBC1D16, LRP1, NIBAN2, CAMSAP2, PIP5K1A, HERC2, VPS13D, HERC1, MACF1, HDLBP, FLNC, AHNAK, HECTD4, PRRC2A, APP, ATRN, CNOT12, SH3PXD2B, SKI,
ARHGEF12, COL5A1, ASPH, INTS1, SBF1, SREBF2, CRIM1, PCDHGB5, TNPO2, ITGA5, INF2, UBR4, ATP2A2, EIF4G1, RPTOR, LAMA4, INCENP, RP11-299H22.3, SELENON, FAT1, PVR, TRAM2, GNB1, CLIP2, LAMC1,
TTYH3, MYH9, OSMR, KDM5C, SACS, RRBP1, GBF1, SMTN, SYDE1, PIP5K1C, MAPKBP1, CAPN2, CIC, LTBP1, PTK7, GPATCH2L, MET, PKD1P1, LTBP2, LAMB1, NOMO1, GPC1, NUMA1, BCAR1, ATP13A3,
COL6A3, FBN1, MYO1C, NPLOC4, PXDN, ACTN4, HMGXB3, NDST1, TRRAP, PTPRS, LAMB2, HEG1, BMP1, ARHGAP35, DKK3, HTT, CAVIN1, PLEC, SLC12A4, RUSC2, BLTP2, LLGL1, RAI1, SCARA3, PKM,
AMOTL1, SLC4A2, JCAD, COL12A1, KIRREL1, DVL1, VEGFA, MCFD2, MGAT4B, DNAJC13, ICE1, NT5E, MICAL3, EIF3B, SHC1, LAMP1, SAMD4A, PKD1, SUN1, DAPK3, CTNND1, ARFGAP1, UBE3C, LMNB2, CHST3,
ITGB1, ITGAV, MTCL1, GCN1, TLN1, ITPR3, ZHX3, ARHGEF11, LASP1, LRFN4, FKBP10, FNDC3B, SMG1P1, BPNT2, FLNA, FN1, HNRNPUL2-BSCL2, UBQLN1, WDFY3, GALNT2, BIRC6, RAD23B, CCND1, EXT2, DAG1,
FSTL1, ECPAS, FAM168B, TEAD1, MPRIP, FSCN1, SENP3, ABL1, CSRP1, DST, MTCL2, GANAB, FAM168A, YKT6, FLII, CYTH3, BIVM-ERCC5, RAI14, P3H3, COL16A1, NSD2, PTPRM, NACC2, PCNX3, PFKP,
NOP9, SCAF1, CALR, CDC42BPB, NUFIP2, ZNF469, INPPL1, CYFIP1, SPTBN1, ACTN1, HECTD1, SMAD3, MXRA8, ARHGAP21, TPM4, SH3BP4, SCARF2, SERPINH1, AC090094.1, ASXL1, DCTN1, BTAF1, TAOK2, COL6A2, SLC39A7,
GTF3C1, MYOF, AFF4, ATN1, GNG12, PURB, PARVA, PRPF8, IRS1, TUBB6, CHD3, PTPN11, SPTAN1, CANX, MICAL2, LOXL2, TNRC18, ECE1, ADAM9, ARHGAP10, AHNAK2, PLXNB2, ATP2B4, IPO7, PRRC2B,
PALM2AKAP2, FRMD6, UBR5, FLNB, CNTNAP1, LMNA, ANKRD52, MAP4, EMILIN1, NFE2L1, EXOC7, TRIP12, MRC2, YAP1, IL6ST, KIF1C, NOTCH2, CEP170B, SMG1P3, COL7A1, CKAP4, TNPO1, ZC3H7B, HUWE1, URB1,
PLOD1, PIEZO1, PLXNA1, AMOTL2, NACC1, UGGT1, CLIC4, ESYT2, YEATS2, DLST, PIEZO2, PRKDC, COL4A2, SH3PXD2A, CLTC, MYO1E, ANXA6, RP11-958N24.1, ARHGEF17, DOCK1, CTNNA1, SEC16A, RALGAPB, NCOR2
